SOHLH2 human tf ARCHS4 coexpression
Homo sapiens, Enrichr library ARCHS4 TFs Coexp

Set type: genes whose expression correlates most with the named gene across public RNA-seq samples
Resource: http://amp.pharm.mssm.edu/archs4

Genes (299):
CH507-42P11.2, DDX43, NLRP14, SPDL1, CCDC6, MICAL2, RP11-341D18.2, PARL, LINC00265-2P, BMP6, OR52H2P, RP11-529J17.3, SKOR1, RP11-211N8.3, EZHIP, WEE2, RFWD3, FAM220A, AURKC, TUBB8P6, PCP4L1, ZNF155, GPR37, PRDM10, PDCL3,
GGACT, UNKL, TRPC7, GABRR3, ABCC6P1, ARB2BP, MAP2K1, B3GNT2, SKP2, CDK7, GTSF1, CCZ1B, TMEM252, CTD-2102P23.1, RP11-638I8.1, PROSER1, NCAPD2P1, ZAR1L, TRIM77, OR8G5, ALG1L15P, GPR39, PRELID2, ADAD1, EIF4ENIF1,
ASS1P11, PPIAP33, GNA14, MYBPH, NOC3L, DMRTC2, OTX2, CPSF4L, HJURP, GDF9, DPPA5, RP11-723O4.6, TAF4B, CFAP96, TOPORS, USP2, NAA11, DOP1A, TICRR, GTF2A1L, NLRP5, CCDC73, SOX30, TRIM6, ZP2,
TULP3, EIF4E1B, DNMT1, RP11-96J15.2, PRR15, KPNA7, FAM222B, TCL1A, ARMC2, CHRNG, SLC35G1, RPL23AP87, TUBB8P11, TUBB8P9, SLC6A5, ASTL, TOPAZ1, DPPA3, SLC38A8, DPPA3P2, GPHA2, RP11-215A19.2, UHRF1, HPF1, GIT2,
ZNF215, PABPN1L, PAXIP1, SYCP2L, PHEX, INTS8, NLRP4, DRC11, SPATA2, ZP4, LIMA1, PPRC1, MYO1H, REC114, TTLL4, ZNF595, PIWIL3, IGSF10, PNLDC1, NLRP9, BCL2L10, CARMIL1, IPO8, DDX10, DSCR8,
SH2D4A, DLGAP5, RBM48P1, HEATR1, JARID2, RNF34, ZKSCAN4, LDHAL6A, C4orf50, RP1-253B10.1, CCNYL1, C19orf67, C11orf40, TDRD6, PLEK2, CCNP, CCDC27, SYCP2, SF3A3, FBXW12, PTTG1, TET3, SVOPL, ZP1, NPM2,
KCNK9, RNF17, TUBB8P8, BTG4, MYMK, FAM13A, NEK1, ABTB2, NANOS1, AC226119.4, BOD1, TLE6, CFAP58, NLRP13, CLOCK, RBBP7, MKRN6P, C5orf47, KRT18P8, TFAP2D, OSBPL10, RP3-468K18.7, TEX13D, UNC13C, IWS1,
SCML2, PADI6, RP11-382M14.1, OOSP1, KDM1B, HIC2, TAF5, HENMT1, DCAF4L2, MTMR3, DCDC2, TECTA, CCDC169-SOHLH2, H1-8, DCDC2C, PHF8, PDE8B, ZSWIM3, DEPDC7, CHEK1, ACTL8, TAX1BP1, SPDYC, KIF4A, SASS6,
ESRP1, RBM46, SIN3A, ZNF840P, SLC5A11, SAXO1, NPC1, KLHL18, AMD1, HAP1, ZC2HC1B, EBLN1, PCNA, GEMIN5, RPL12P44, SOCS7, MYLIP, TACC3, PDE6C, HNRNPA1P8, ZAR1, GYG1, SUPT20H, CCDC15, BMP15,
GOLGA2P8, PATL2, TUBB8P10, CCZ1, TEX15, AMBRA1, CNBD1, BRDT, FKBP6, KHDC3L, HSF2BP, CDCA2, CUL5, SLC4A7, IQUB, SUPT20HL2, GAB1, NLRP2, PKD1L3, KIT, SLC22A2, RP3-454G6.2, RNF38, SPATA22, UBE2Q2,
NLRP8, TASOR2, STAG3, ACCSL, C5orf34, ESCO2, TUBB8B, DMRTB1, BAZ1A, CCNB3, TENT4A, KRT18P7, OOEP, DAZL, UCMA, FAM228A, TUBB7P, TUBB8, KLF11, ZP3, ALOXE3, TDRD1, AURKA, MAEL, MCM9,
DNAI7, ZHX3, CSAG4, TPRXL, NLRP11, OOSP2, RBMX2, KIF2C, RP11-748H22.1, TUBBP5, IGHVII-44-2, CNOT11, PAIP1, TNFSF12-TNFSF13, DDX4, AC010091.1, GNAT2, BRCA2, RIOK1, MOS, RP1-179P9.3, H1-1, MED20, TIAM1
